Term: acrocephalosyndactylia
Species: Homo sapiens
Database: DISEASES (Jensen lab), knowledge channel; confidence from 1 to 5
Description: A synostosis that results in craniosynostosis and syndactyly.
Identifier: DOID:12960
Synonyms: Acrocephalosyndactyly (Apert); Acrocephalosyndactyly, Type 1; Acrocephaly, Skull Asymmetry, and Mild Syndactyly; ACS1; Apert Crouzon Disease; Apert Syndrome
Parent terms: is a syndactyly; is a synostosis; is a craniosynostosis
Child terms with annotated genes: Carpenter syndrome (2); Pfeiffer syndrome (2); Greig cephalopolysyndactyly syndrome (1); Saethre-Chotzen syndrome (1)

Genes annotated directly: confidence 5, MedlinePlus (6):
MEGF8 RAB23 GLI3 TWIST1 FGFR1 FGFR2
